Old CMAP
Homo sapiens, Enrichr library Enrichr Libraries Most Popular Genes

Set type: genes that appear most often in gene set libraries or data types
Resource: http://amp.pharm.mssm.edu/Enrichr

Up-regulated or higher (100):
- ADAM22 (ADAM metallopeptidase domain 22)
- ALDOB (aldolase, fructose-bisphosphate B)
- APBB2 (amyloid beta precursor protein binding family B member 2)
- AQP3 (aquaporin 3 (Gill blood group))
- ARTN (artemin)
- ARVCF (ARVCF delta catenin family member)
- ATF3 (activating transcription factor 3)
- BIN1 (bridging integrator 1)
- CACNB1 (calcium voltage-gated channel auxiliary subunit beta 1)
- CCNG2 (cyclin G2)
- CD58 (CD58 molecule)
- CDKN1C (cyclin dependent kinase inhibitor 1C)
- CFLAR (CASP8 and FADD like apoptosis regulator)
- CHAC1 (ChaC glutathione specific gamma-glutamylcyclotransferase 1)
- CLCN7 (Cl-/H+ antiporter 7)
- COL1A1 (collagen type I alpha 1 chain)
- CREM (cAMP responsive element modulator)
- CTNS (cystinosin, lysosomal cystine transporter)
- CXCR4 (C-X-C motif chemokine receptor 4)
- CYLD (CYLD lysine 63 deubiquitinase)
- CYP1A1 (cytochrome P450 family 1 subfamily A member 1)
- DDIT3 (DNA damage inducible transcript 3)
- DDIT4 (DNA damage inducible transcript 4)
- DTNA (dystrobrevin alpha)
- DUSP1 (dual specificity phosphatase 1)
- DUSP4 (dual specificity phosphatase 4)
- EFNA3 (ephrin A3)
- EFNB3 (ephrin B3)
- EGR1 (early growth response 1)
- ESR1 (estrogen receptor 1)
- FGFR1 (fibroblast growth factor receptor 1)
- FLJ11292
- FLOT1 (flotillin 1)
- FSCN1 (fascin actin-bundling protein 1)
- FZR1 (fizzy and cell division cycle 20 related 1)
- GEM (GTP binding protein overexpressed in skeletal muscle)
- GK (glycerol kinase)
- GPR137 (G protein-coupled receptor 137)
- GSK3A (glycogen synthase kinase 3 alpha)
- HFE (homeostatic iron regulator)
- HMOX1 (heme oxygenase 1)
- HSPA6 (heat shock protein family A (Hsp70) member 6)
- ICAM1 (intercellular adhesion molecule 1)
- ICOSLG (inducible T cell costimulator ligand)
- IFI6 (interferon alpha inducible protein 6)
- IFIT1 (interferon induced protein with tetratricopeptide repeats 1)
- IL11 (interleukin 11)
- IRS2 (insulin receptor substrate 2)
- JUN (Jun proto-oncogene, AP-1 transcription factor subunit)
- KCNJ5 (potassium inwardly rectifying channel subfamily J member 5)
- KLF6 (KLF transcription factor 6)
- KLHL24 (kelch like family member 24)
- LILRB3 (leukocyte immunoglobulin like receptor B3)
- MAFF (MAF bZIP transcription factor F)
- MAP4 (microtubule associated protein 4)
- MARK4 (microtubule affinity regulating kinase 4)
- MDM2 (MDM2 proto-oncogene)
- MED25 (mediator complex subunit 25)
- MST1 (macrophage stimulating 1)
- MXD4 (MAX dimerization protein 4)
- MYL4 (myosin light chain 4)
- NDRG2 (NDRG family member 2)
- NF1 (neurofibromin 1)
- NF2 (NF2, moesin-ezrin-radixin like (MERLIN) tumor suppressor)
- NFKBIB (NFKB inhibitor beta)
- NR4A1 (nuclear receptor subfamily 4 group A member 1)
- NR4A2 (nuclear receptor subfamily 4 group A member 2)
- OASL (2'-5'-oligoadenylate synthetase like)
- PBXIP1 (PBX homeobox interacting protein 1)
- PDE4DIP (phosphodiesterase 4D interacting protein)
- PIK3IP1 (phosphoinositide-3-kinase interacting protein 1)
- PIP5K1A (phosphatidylinositol-4-phosphate 5-kinase type 1 alpha)
- PLCD1 (phospholipase C delta 1)
- PLK3 (polo like kinase 3)
- PMAIP1 (phorbol-12-myristate-13-acetate-induced protein 1)
- PPARD (peroxisome proliferator activated receptor delta)
- PPIL2 (peptidylprolyl isomerase like 2)
- PPP1R15A (protein phosphatase 1 regulatory subunit 15A)
- PRB1 (proline rich protein BstNI subfamily 1)
- PTCRA (pre T cell antigen receptor alpha)
- PTGDS (prostaglandin D2 synthase)
- PVR (PVR cell adhesion molecule)
- RGS12 (regulator of G protein signaling 12)
- RND1 (Rho family GTPase 1)
- RUNX1 (RUNX family transcription factor 1)
- SAT1 (spermidine/spermine N1-acetyltransferase 1)
- SH3BP2 (SH3 domain binding protein 2)
- SLC48A1 (solute carrier family 48 member 1)
- SLC7A11 (solute carrier family 7 member 11)
- SLC7A8 (solute carrier family 7 member 8)
- SUGP1 (SURP and G-patch domain containing 1)
- TMEM63A (transmembrane protein 63A)
- TMT1A (thiol methyltransferase 1A)
- TNFAIP3 (TNF alpha induced protein 3)
- TNFRSF25 (TNF receptor superfamily member 25)
- TPMT (thiopurine S-methyltransferase)
- TTC38 (tetratricopeptide repeat domain 38)
- TUBA3C (tubulin alpha 3c)
- ZC3H7B (zinc finger CCCH-type containing 7B)
- ZER1 (zyg-11 related cell cycle regulator)

Down-regulated or lower (100):
- ALPK1 (alpha kinase 1)
- ASPSCR1 (ASPSCR1 tether for SLC2A4, UBX domain containing)
- ATAD5 (ATPase family AAA domain containing 5)
- ATP8B2 (ATPase phospholipid transporting 8B2)
- AXIN1 (axin 1)
- CAPN15 (calpain 15)
- CCDC85C (coiled-coil domain containing 85C)
- CCNO (cyclin O)
- CD82 (CD82 molecule)
- CDK3 (cyclin dependent kinase 3)
- CHAC1 (ChaC glutathione specific gamma-glutamylcyclotransferase 1)
- CHKB (choline kinase beta)
- CISH (cytokine inducible SH2 containing protein)
- CLSPN (claspin)
- CORT (cortistatin)
- CWF19L1 (CWF19 like cell cycle control factor 1)
- DEAF1 (DEAF1 transcription factor)
- EEF2KMT (eukaryotic elongation factor 2 lysine methyltransferase)
- EFNA3 (ephrin A3)
- ERN2 (endoplasmic reticulum to nucleus signaling 2)
- FKBP10 (FKBP prolyl isomerase 10)
- GIT1 (GIT ArfGAP 1)
- GLS2 (glutaminase 2)
- GMEB1 (glucocorticoid modulatory element binding protein 1)
- GNG4 (G protein subunit gamma 4)
- GTF2I (general transcription factor IIi)
- GTF3C5 (general transcription factor IIIC subunit 5)
- GUSBP3 (GUSB pseudogene 3)
- H1-3 (H1.3 linker histone, cluster member)
- H2AC14 (H2A clustered histone 14)
- HIRA (histone cell cycle regulator)
- IDI2-AS1 (IDI2 antisense RNA 1)
- IFI6 (interferon alpha inducible protein 6)
- IL4R (interleukin 4 receptor)
- INO80D (INO80 complex subunit D)
- IRF2BP1 (interferon regulatory factor 2 binding protein 1)
- KDM5C (lysine demethylase 5C)
- KIAA0319L (KIAA0319 like)
- KMT5A (lysine methyltransferase 5A)
- LMNB1 (lamin B1)
- LOC171220
- LOC285830
- LOC729991
- LSM14B (LSM family member 14B)
- LZTS3 (leucine zipper tumor suppressor family member 3)
- MAST3 (microtubule associated serine/threonine kinase 3)
- MBTPS2 (membrane bound transcription factor peptidase, site 2)
- MINDY3 (MINDY lysine 48 deubiquitinase 3)
- MRM1 (mitochondrial rRNA methyltransferase 1)
- MXD3 (MAX dimerization protein 3)
- NDE1 (nudE neurodevelopment protein 1)
- NIPAL2 (NIPA like domain containing 2)
- NPFFR1 (neuropeptide FF receptor 1)
- NPM3 (nucleophosmin/nucleoplasmin 3)
- OPA3 (outer mitochondrial membrane lipid metabolism regulator OPA3)
- OR7E47P (olfactory receptor family 7 subfamily E member 47 pseudogene)
- OSMR (oncostatin M receptor)
- P2RY6 (pyrimidinergic receptor P2Y6)
- PADI1 (peptidyl arginine deiminase 1)
- PEX26 (peroxisomal biogenesis factor 26)
- PIM2 (Pim-2 proto-oncogene, serine/threonine kinase)
- PLCB3 (phospholipase C beta 3)
- PLCD1 (phospholipase C delta 1)
- POLL (DNA polymerase lambda)
- POMT2 (protein O-mannosyltransferase 2)
- RAB3A (RAB3A, member RAS oncogene family)
- RAB3IL1 (RAB3A interacting protein like 1)
- RNF122 (ring finger protein 122)
- RNF126P1 (ring finger protein 126 pseudogene 1)
- RPL23AP32 (ribosomal protein L23a pseudogene 32)
- SAYSD1 (SAYSVFN motif domain containing 1)
- SCN1B (sodium voltage-gated channel beta subunit 1)
- SLC25A23 (solute carrier family 25 member 23)
- STAG3L4 (STAG3 cohesin complex component like 4 (pseudogene))
- STK16 (serine/threonine kinase 16)
- SUZ12P1 (SUZ12 pseudogene 1)
- TAF15 (TATA-box binding protein associated factor 15)
- TAOK1 (TAO kinase 1)
- TCTN2 (tectonic family member 2)
- TFAP4 (transcription factor AP-4)
- THBS3 (thrombospondin 3)
- TIMM50 (translocase of inner mitochondrial membrane 50)
- TMEM209 (transmembrane protein 209)
- TRAIP (TRAF interacting protein)
- TRAPPC14 (trafficking protein particle complex subunit 14)
- TRIM25 (tripartite motif containing 25)
- TUBA3C (tubulin alpha 3c)
- UBQLN4 (ubiquilin 4)
- UNC119 (unc-119 lipid binding chaperone)
- USB1 (U6 snRNA biogenesis phosphodiesterase 1)
- USP5 (ubiquitin specific peptidase 5)
- VGF (VGF nerve growth factor inducible)
- XYLT2 (xylosyltransferase 2)
- ZNF205 (zinc finger protein 205)
- ZNF324 (zinc finger protein 324)
- ZNF652 (zinc finger protein 652)
- ZNF668 (zinc finger protein 668)
- ZNF675 (zinc finger protein 675)
- ZNF747 (zinc finger protein 747)
- ZNF862 (zinc finger protein 862)
